Set: LINC02365
Species: Homo sapiens
Database: Enrichr library lncHUB lncRNA Co-Expression
Set type: genes whose expression correlates most with the named gene across public RNA-seq samples
Resource: https://amp.pharm.mssm.edu/lnchub/

Genes (100):
- SMLR1 (small leucine rich protein 1)
- HABP2 (hyaluronan binding protein 2)
- XYLB (xylulokinase)
- NAGS (N-acetylglutamate synthase)
- APOA2 (apolipoprotein A2)
- F7 (coagulation factor VII)
- APCS (amyloid P component, serum)
- SOAT2 (sterol O-acyltransferase 2)
- APOC4-APOC2 (APOC4-APOC2 readthrough (NMD candidate))
- PCYT2 (phosphate cytidylyltransferase 2, ethanolamine)
- SLC26A1 (solute carrier family 26 member 1)
- HYAL1 (hyaluronidase 1)
- GC (GC vitamin D binding protein)
- CCL15 (C-C motif chemokine ligand 15)
- MAT1A (methionine adenosyltransferase 1A)
- CEBPA (CCAAT enhancer binding protein alpha)
- ST20-MTHFS (ST20-MTHFS readthrough)
- APOH (apolipoprotein H)
- CCL16 (C-C motif chemokine ligand 16)
- MTHFS (methenyltetrahydrofolate synthetase)
- CYP2D6 (cytochrome P450 family 2 subfamily D member 6 (gene/pseudogene))
- UGT1A8 (UDP glucuronosyltransferase family 1 member A8)
- PIPOX (pipecolic acid and sarcosine oxidase)
- MST1 (macrophage stimulating 1)
- TFR2 (transferrin receptor 2)
- PAH (phenylalanine hydroxylase)
- PRSS38 (serine protease 38)
- SERPIND1 (serpin family D member 1)
- ARSL (arylsulfatase L)
- CATSPERG (catsper channel auxiliary subunit gamma)
- NPB (neuropeptide B)
- RBP4 (retinol binding protein 4)
- UGT1A3 (UDP glucuronosyltransferase family 1 member A3)
- LBX2 (ladybird homeobox 2)
- ALDH1L1 (aldehyde dehydrogenase 1 family member L1)
- GALK1 (galactokinase 1)
- SLC2A2 (solute carrier family 2 member 2)
- LEAP2 (liver enriched antimicrobial peptide 2)
- OSGIN1 (oxidative stress induced growth inhibitor 1)
- APOM (apolipoprotein M)
- THPO (thrombopoietin)
- ALB (albumin)
- AKR1C4 (aldo-keto reductase family 1 member C4)
- MLXIPL (MLX interacting protein like)
- CYP3A7 (cytochrome P450 family 3 subfamily A member 7)
- UGT1A10 (UDP glucuronosyltransferase family 1 member A10)
- F2 (coagulation factor II, thrombin)
- BAAT (bile acid-CoA:amino acid N-acyltransferase)
- ABCC2 (ATP binding cassette subfamily C member 2)
- SLC25A20 (solute carrier family 25 member 20)
- SLC46A3 (solute carrier family 46 member 3)
- FN3K (fructosamine 3 kinase)
- SCLY (selenocysteine lyase)
- SEPHS2 (selenophosphate synthetase 2)
- F5 (coagulation factor V)
- AFMID (arylformamidase)
- UGT1A6 (UDP glucuronosyltransferase family 1 member A6)
- A1CF (APOBEC1 complementation factor)
- APOC1 (apolipoprotein C1)
- ACOT12 (acyl-CoA thioesterase 12)
- UGT2B4 (UDP glucuronosyltransferase family 2 member B4)
- VTN (vitronectin)
- PECR (peroxisomal trans-2-enoyl-CoA reductase)
- BHMT2 (betaine--homocysteine S-methyltransferase 2)
- SERPINF2 (serpin family F member 2)
- AGT (angiotensinogen)
- PROC (protein C, inactivator of coagulation factors Va and VIIIa)
- UGT1A4 (UDP glucuronosyltransferase family 1 member A4)
- SLC38A3 (solute carrier family 38 member 3)
- CPN2 (carboxypeptidase N subunit 2)
- ASGR1 (asialoglycoprotein receptor 1)
- QPRT (quinolinate phosphoribosyltransferase)
- F10 (coagulation factor X)
- C2 (complement C2)
- APOB (apolipoprotein B)
- GCKR (glucokinase regulator)
- ACSM2B (acyl-CoA synthetase medium chain family member 2B)
- PRAP1 (proline rich acidic protein 1)
- DPYS (dihydropyrimidinase)
- ITIH1 (inter-alpha-trypsin inhibitor heavy chain 1)
- UGT1A7 (UDP glucuronosyltransferase family 1 member A7)
- UGT1A9 (UDP glucuronosyltransferase family 1 member A9)
- GLYCTK (glycerate kinase)
- SLC30A10 (solute carrier family 30 member 10)
- CYP3A7-CYP3A51P (CYP3A7-CYP3A51P readthrough)
- UGT1A5 (UDP glucuronosyltransferase family 1 member A5)
- ZNF511-PRAP1 (ZNF511-PRAP1 readthrough)
- PKLR (pyruvate kinase L/R)
- CHST13 (carbohydrate sulfotransferase 13)
- FMO5 (flavin containing dimethylaniline monoxygenase 5)
- AMBP (alpha-1-microglobulin/bikunin precursor)
- PCBD1 (pterin-4 alpha-carbinolamine dehydratase 1)
- NR1H4 (nuclear receptor subfamily 1 group H member 4)
- PAQR9 (progestin and adipoQ receptor family member 9)
- PHYH (phytanoyl-CoA 2-hydroxylase)
- APOC2 (apolipoprotein C2)
- AHSG (alpha 2-HS glycoprotein)
- PLA2G12B (phospholipase A2 group XIIB)
- UGT1A1 (UDP glucuronosyltransferase family 1 member A1)
- SLCO1B1 (solute carrier organic anion transporter family member 1B1)
